Organism: Mus musculus
Source: MSigDB 2026.2.Mm, GO cellular component

Members (10):
- Mospd2 (motile sperm domain containing 2)
- Osbpl10 (oxysterol binding protein-like 10)
- Osbpl1a (oxysterol binding protein-like 1A)
- Osbpl9 (oxysterol binding protein-like 9)
- Pdzd8 (PDZ domain containing 8)
- Stard3 (StAR related lipid transfer domain containing 3)
- Stard3nl (STARD3 N-terminal like)
- Tmcc1 (transmembrane and coiled coil domains 1)
- Vapa (vesicle-associated membrane protein, associated protein A)
- Zfyve27 (zinc finger, FYVE domain containing 27)

Set: GOCC_ENDOPLASMIC_RETICULUM_ENDOLYSOSOMAL_MEMBRANE_CONTACT_SITE
endoplasmic reticulum-endolysosomal membrane contact site
Exact source: GO:7770088
